CERF complex
Sus scrofa, Gene Ontology annotations

An ISWI complex that contains an ATPase subunit of the ISWI family (specifically SNF2L in mammals, which contain two ISWI homologs) and a CECR2 homolog. In mammals, CERF is involved in regulation of transcription from RNA polymerase II promoters.

Identifier: GO:0090537
Parent terms: is a ISWI-type complex
Aspect: cellular component
Evidence codes: IBA biological aspect of ancestor; IEA electronic annotation

Genes annotated directly (4):
- SMARCA5 (SWI/SNF related, matrix associated, actin dependent regulator of chromatin, subfamily a, member 5): part of, IEA
- LUZP1 (leucine zipper protein 1): part of, IEA
- SMARCA1 (SWI/SNF related, matrix associated, actin dependent regulator of chromatin, subfamily a, member 1): part of, IEA
- CECR2 (CECR2 histone acetyl-lysine reader): part of, IEA; IBA
